Disease: infantile onset multisystem autoimmune disease 3
Species: Rattus norvegicus
Database: Rat Genome Database disease ontology annotations
Description: An infantile onset multisystem autoimmune disease characterized by the onset of various systemic autoimmune manifestations in the first months or years of life that has material basis in homozygous mutation in the CBLB gene on chromosome 3q13.
Identifier: DOID:0061162
Synonyms: ADMIO3; CBLB deficiency
Parent terms: is a autosomal recessive disease; is a infantile onset multisystem autoimmune disease
Evidence codes: ISO sequence orthology

Genes annotated directly (1):
- Cblb (Cbl proto-oncogene B): ISO from OMIM; ISO from ClinVar PMID:25741868
